Organism: Nakaseomyces glabratus CBS 138
Source: Gene Ontology annotations
Aspect: biological process
Evidence codes: IEA electronic annotation

Genes annotated directly: acts upstream of or within, IEA (4):
- CAGL0J09680g
- CAGL0L11000g
- HEM2 (porphobilinogen synthase HEM2)
- HEM1 (5-aminolevulinate synthase)

Further genes annotated to more specific terms (4):
- CAGL0F03685g
- CAGL0H08371g
- CAGL0H09504g
- CAGL0K12100g

GO term: tetrapyrrole biosynthetic process
The chemical reactions and pathways leading to the formation of tetrapyrroles, natural pigments containing four pyrrole rings joined by one-carbon units linking position 2 of one pyrrole ring to position 5 of the next.
Identifier: GO:0033014
Synonyms: tetrapyrrole anabolism; tetrapyrrole biosynthesis; tetrapyrrole formation; tetrapyrrole synthesis
Parent terms: is a biosynthetic process; is a tetrapyrrole metabolic process
Child terms with annotated genes: porphyrin-containing compound biosynthetic process (5)
